# exosome (RNase complex)

Organism: Xenopus laevis
Source: Gene Ontology annotations
Aspect: cellular component
Evidence codes: IEA electronic annotation

A ribonuclease complex that has 3-prime to 5-prime exoribonuclease activity and possibly endoribonuclease activity, producing 5-prime-phosphomonoesters. Participates in a multitude of cellular RNA processing and degradation events preventing nuclear export and/or translation of aberrant RNAs. Restricted to processing linear and circular single-stranded RNAs (ssRNA) only. RNAs with complex secondary structures may have to be unwound or pre-processed by co-factors prior to entering the complex, esp if the 3-prime end is structured.

Genes annotated directly: part of, IEA (7):
dis3l.L, exosc1.L, exosc2.S, exosc3.L, exosc8.L, exosc8.S, exosc9.L

Further genes annotated to more specific terms (3):
dis3.L, exosc10.L, gtpbp1.S

Identifier: GO:0000178
Synonyms: exosome (ribonucleasease complex); exosome multienzyme ribonuclease complex
Parent terms: is a exoribonuclease complex; part of intracellular anatomical structure
Child terms with annotated genes: nuclear exosome (RNase complex) (2); cytoplasmic exosome (RNase complex) (2)
